PUM3 (Homo sapiens): relations recorded in MSigDB transcription factor motif sets

PUM3 has its expression controlled by IL10; IRF1; LEF1; MYOD1; TCF3; TGIF1.